Organism: Xenopus tropicalis
Source: Gene Ontology annotations
Aspect: biological process
Evidence codes: IBA biological aspect of ancestor; ISS sequence or structural similarity

Genes annotated directly (3):
- adss1 (adenylosuccinate synthase 1): involved in, IBA
- nt5c2 (5'-nucleotidase, cytosolic II): acts upstream of or within, ISS | involved in, IBA
- adss2 (adenylosuccinate synthase 2): involved in, IBA

Further genes annotated to more specific terms (13):
- LOC116408752 (trifunctional purine biosynthetic protein adenosine-3-like)
- pfas (phosphoribosylformylglycinamidine synthase)
- paics (phosphoribosylaminoimidazole carboxylase and phosphoribosylaminoimidazolesuccinocarboxamide synthase)
- ampd2 (adenosine monophosphate deaminase 2)
- ampd3 (adenosine monophosphate deaminase 3)
- adsl (adenylosuccinate lyase)
- paics.2 (phosphoribosylaminoimidazole carboxylase, phosphoribosylaminoimidazole succinocarboxamide synthetase, gene 2)
- gart (phosphoribosylglycinamide formyltransferase, phosphoribosylglycinamide synthetase, phosphoribosylaminoimidazole synthetase)
- hprt1 (hypoxanthine phosphoribosyltransferase 1)
- LOC100485140 (trifunctional purine biosynthetic protein adenosine-3)
- atic (5-aminoimidazole-4-carboxamide ribonucleotide formyltransferase/IMP cyclohydrolase)
- ampd1 (adenosine monophosphate deaminase 1)
- ppat (phosphoribosyl pyrophosphate amidotransferase)

GO term: IMP metabolic process
The chemical reactions and pathways involving IMP, inosine monophosphate.
Identifier: GO:0046040
Synonyms: IMP metabolism
Parent terms: is a purine ribonucleotide metabolic process; is a purine ribonucleoside monophosphate metabolic process
Child terms with annotated genes: IMP biosynthetic process (13)
